# Cardiovascular Abnormalities

Organism: Homo sapiens
Source: Rat Genome Database disease ontology annotations
Further genes annotated only to more specific terms: 1112
Evidence codes: EXP inferred from experiment; IAGP association of genotype and phenotype; IMP mutant phenotype; ISO sequence orthology

Congenital, inherited, or acquired anomalies of the CARDIOVASCULAR SYSTEM, including the HEART and BLOOD VESSELS.

Genes annotated directly (23):
- AGT (angiotensinogen): EXP from CTD PMID:25807386
- ANKS6 (ankyrin repeat and sterile alpha motif domain containing 6): EXP from CTD PMID:23793029
- ECE1 (endothelin converting enzyme 1): ISO PMID:9649553
- EDN1 (endothelin 1): EXP from CTD PMID:20707411
- EDNRA (endothelin receptor type A): ISO PMID:9649553
- EYA1 (EYA transcriptional coactivator and phosphatase 1): ISO PMID:21364285
- FGF8 (fibroblast growth factor 8): EXP from CTD PMID:16720880
- FOXC2 (forkhead box C2): EXP from CTD PMID:9409679
- GATA2 (GATA binding protein 2): EXP from CTD PMID:20707411
- GATA6 (GATA binding protein 6): IAGP from ClinVar PMID:24385578
- GPX1 (glutathione peroxidase 1): IMP PMID:16844917
- MAP2K1 (mitogen-activated protein kinase kinase 1): susceptibility, IAGP PMID:16439621
- MAP3K7 (mitogen-activated protein kinase kinase kinase 7): IAGP from ClinVar
- MEFV (MEFV innate immunity regulator, pyrin): IAGP from ClinVar PMID:10090880
- NOS2 (nitric oxide synthase 2): EXP from CTD PMID:19587355
- PIK3CA (phosphatidylinositol-4,5-bisphosphate 3-kinase catalytic subunit alpha): IAGP from ClinVar PMID:15016963; IAGP from ClinVar PMID:15647370; IAGP from ClinVar PMID:17376864; 1 more
- PUF60 (poly(U) binding splicing factor 60): IAGP from ClinVar PMID:27804958
- SRF (serum response factor): ISO PMID:15569937
- STRA6 (signaling receptor and transporter of retinol STRA6): EXP from CTD PMID:18316031
- TBX1 (T-box transcription factor 1): ISO PMID:21364285
- TEK (TEK receptor tyrosine kinase): IAGP from ClinVar PMID:19079259; IAGP from ClinVar PMID:25741868
- ZIC3 (Zic family zinc finger 3): IAGP PMID:9354794
- ZSWIM6 (zinc finger SWIM-type containing 6): IAGP from ClinVar PMID:25105228

Identifier: DOID:9002682
Synonyms: Cardiovascular Abnormality
Parent terms: is a cardiovascular system disease; is a Congenital Abnormalities
Child terms with annotated genes: immunodeficiency 90 (1); congenital heart disease (1056); Vascular Malformations (144); Atelis syndrome 2 (1)
